GO term: ceramide catabolic process
Species: Danio rerio
Database: Gene Ontology annotations
Description: The chemical reactions and pathways resulting in the breakdown of ceramides, any N-acetylated sphingoid.
Identifier: GO:0046514
Synonyms: ceramide breakdown; ceramide catabolism; ceramide degradation
Parent terms: is a ceramide metabolic process; is a sphingolipid catabolic process
Child terms with annotated genes: ganglioside catabolic process (1); glycosylceramide catabolic process (4)
Aspect: biological process
Evidence codes: IBA biological aspect of ancestor; IEA electronic annotation; ISS sequence or structural similarity

Genes annotated directly (2):
- acer2 (alkaline ceramidase 2): involved in, IBA
- asah2 (N-acylsphingosine amidohydrolase 2): involved in, IEA; ISS; IBA

Further genes annotated to more specific terms (5):
galca, galcb, gba1, gba2, neu3.5
